GO term: ATP-dependent chromatin remodeler activity
Species: Gallus gallus
Database: Gene Ontology annotations
Description: An activity, driven by ATP hydrolysis, that modulates the contacts between histones and DNA, resulting in a change in chromosome architecture within the nucleosomal array, leading to chromatin remodeling.
Identifier: GO:0140658
Synonyms: ATP hydrolysis-dependent chromatin remodeler activity; ATP-dependent chromatin remodeller activity; ATPase-dependent chromatin remodeler activity
Parent terms: is a ATP-dependent activity, acting on DNA
Child terms with annotated genes: ATP-dependent histone chaperone activity (2); histone octamer slider activity (6)
Aspect: molecular function
Evidence codes: IBA biological aspect of ancestor; IEA electronic annotation

Genes annotated directly (2):
- CHD4 (chromodomain helicase DNA binding protein 4): enables, IBA; IEA
- ERCC6 (ERCC excision repair 6, chromatin remodeling factor): enables, IBA; IEA

Genes annotated directly: enables, IBA (9):
- CHD2 (chromodomain helicase DNA binding protein 2)
- A0A8V0X2U4
- CHD6 (chromodomain helicase DNA binding protein 6)
- CHD1W (chromodomain helicase DNA binding protein 1W)
- RAD54L2 (RAD54-like 2 (S. cerevisiae))
- CHD7 (chromodomain helicase DNA binding protein 7)
- LOC107050721 (chromodomain-helicase-DNA-binding protein 3-like)
- CHD1 (chromodomain helicase DNA binding protein 1Z)
- CHD5 (chromodomain helicase DNA binding protein 5)

Genes annotated directly: enables, IEA (13):
- SMARCB1 (SWI/SNF related, matrix associated, actin dependent regulator of chromatin, subfamily b, member 1)
- ATRX (ATRX, chromatin remodeler)
- ARID1A (AT-rich interaction domain 1A)
- SMARCAD1 (SWI/SNF-related, matrix-associated actin-dependent regulator of chromatin, subfamily a, containing DEAD/H box 1)
- SMARCE1 (SWI/SNF related, matrix associated, actin dependent regulator of chromatin, subfamily e, member 1)
- INO80 (INO80 complex subunit)
- SMARCA5 (SWI/SNF related, matrix associated, actin dependent regulator of chromatin, subfamily a, member 5)
- CECR2 (CECR2, histone acetyl-lysine reader)
- CHD1L (chromodomain helicase DNA binding protein 1 like)
- MORC1 (MORC family CW-type zinc finger 1)
- SMARCD2 (SWI/SNF related, matrix associated, actin dependent regulator of chromatin, subfamily d, member 2)
- SMARCA4 (SWI/SNF related, matrix associated, actin dependent regulator of chromatin, subfamily a, member 4)
- SMARCC1 (SWI/SNF related, matrix associated, actin dependent regulator of chromatin subfamily c member 1)

Further genes annotated to more specific terms (4):
- A0A8V0XAB0
- RSF1 (remodeling and spacing factor 1)
- SMARCA1 (SWI/SNF related, matrix associated, actin dependent regulator of chromatin, subfamily a, member 1)
- SMARCA2 (SWI/SNF related, matrix associated, actin dependent regulator of chromatin, subfamily a, member 2)
